Organism: Homo sapiens
Source: miEAA, NPInter precursor

microRNAs (2):
hsa-mir-194-2, hsa-mir-98

microRNA set: SENP5
